Pathway: PID_NFAT_TFPATHWAY
Species: Rattus norvegicus
Database: MSigDB C2, Enrichment Map gene sets
Note: members projected from human orthologs

Genes (39):
- Ifng (interferon gamma)
- Slc3a2 (solute carrier family 3 member 2)
- Il2 (interleukin 2)
- Pparg (peroxisome proliferator-activated receptor gamma)
- Egr4 (early growth response 4)
- Nfatc2 (nuclear factor of activated T-cells 2)
- Egr1 (early growth response 1)
- Maf (MAF bZIP transcription factor)
- Il2ra (interleukin 2 receptor subunit alpha)
- Il5 (interleukin 5)
- Tbx21 (T-box transcription factor 21)
- Casp3 (caspase 3)
- Prkcq (protein kinase C, theta)
- Fos (Fos proto-oncogene, AP-1 transcription factor subunit)
- Cdk4 (cyclin-dependent kinase 4)
- Rnf128 (ring finger protein 128)
- Ptpn1 (protein tyrosine phosphatase, non-receptor type 1)
- Faslg (Fas ligand)
- Cd40lg (CD40 ligand)
- Dgka (diacylglycerol kinase, alpha)
- Nfatc3 (nuclear factor of activated T-cells 3)
- Irf4 (interferon regulatory factor 4)
- Foxp3 (forkhead box P3)
- Il4 (interleukin 4)
- Junb (JunB proto-oncogene, AP-1 transcription factor subunit)
- Egr2 (early growth response 2)
- Fosl1 (FOS like 1, AP-1 transcription factor subunit)
- Gata3 (GATA binding protein 3)
- Tnf (tumor necrosis factor)
- Batf3 (basic leucine zipper ATF-like transcription factor 3)
- E2f1 (E2F transcription factor 1)
- Jun (Jun proto-oncogene, AP-1 transcription factor subunit)
- Pou2f1 (POU class 2 homeobox 1)
- Ctla4 (cytotoxic T-lymphocyte-associated protein 4)
- Cblb (Cbl proto-oncogene B)
- Csf2 (colony stimulating factor 2)
- Ptgs2 (prostaglandin-endoperoxide synthase 2)
- Egr3 (early growth response 3)
- Itch (itchy E3 ubiquitin protein ligase)
